Gene list: HP_SEVERE_VIRAL_INFECTION
Species: Homo sapiens
Database: MSigDB 2026.2.Hs, Human Phenotype Ontology
Description: Severe viral infection. An unusually severe viral infection. [PMID:21960712]
Exact source: HP:0031691

Members (39):
ADORA2A BLM CARD11 CD27 CD3D CD70 CTPS1 DEF6 DMRT2 DNASE2 DOCK2 DOCK8 FCGR3A FOXN1 IARS2 IKBKG IKZF2 IL27RA IL2RA IRF4 IRF7 ISG15 ITPR3 MAGT1 MCM10
NFKBIA PGM3 RAC2 RAG1 SASH3 SH2D1A STAT2 STAT5B TAP2 TGFB1 TLR7 TRAC XIAP ZNFX1
